Relations of Saccharomyces cerevisiae NMD3 in curated interaction databases, through Pathway Commons

NMD3 interacts with CDC123 (IntAct) [PMID 16429126]; FPR2 (IntAct) [PMID 16554755]; HAS1 (IntAct) [PMID 16429126]; LSG1 (IntAct/BioGRID) [PMID 11805826, 12374754, 12773575, 16429126, 18559667, 19737519 and 9 more]; MDN1 (IntAct) [PMID 16429126]; MRT4 (IntAct/BioGRID) [PMID 16429126, 19797078]; NIP7 (IntAct) [PMID 16429126]; NOP2 (IntAct/BioGRID) [PMID 11805837, 16429126]; NPT1 (IntAct) [PMID 16554755]; NSA2 (IntAct) [PMID 16429126]; NUP85 (BioGRID) [PMID 17347149]; PIM1 (IntAct) [PMID 16429126]; RPF1 (IntAct) [PMID 16429126]; RPF2 (IntAct) [PMID 16429126]; RPL10 (BioGRID) [PMID 11313466, 17761675, 22689654]; RPL13A (IntAct) [PMID 16429126]; RPL18A (IntAct) [PMID 16429126]; RPL23A (IntAct/BioGRID) [PMID 16429126, 27913624]; RPL27A (IntAct) [PMID 16429126]; RPL28 (IntAct) [PMID 16429126]; RPL3 (IntAct/BioGRID) [PMID 16429126, 17803941]; RPL30 (IntAct) [PMID 16429126]; RPL35A (IntAct/BioGRID) [PMID 16429126, 23907389]; RPL36A (IntAct) [PMID 16429126]; RPL38 (IntAct) [PMID 16429126].
NMD3 interacts with RPL5 (IntAct/BioGRID) [PMID 16429126]; RPL7A (IntAct) [PMID 16429126]; RPN2 (IntAct) [PMID 16554755]; RRP1 (IntAct) [PMID 16429126]; RRP12 (IntAct) [PMID 16429126]; SEM1 (IntAct) [PMID 16554755]; SKP1 (IntAct) [PMID 16554755]; SSA1 (BioGRID) [PMID 28112732]; SSA2 (BioGRID) [PMID 28112732]; UTP20 (IntAct) [PMID 16429126].